# phagophore assembly site

Organism: Danio rerio
Source: Gene Ontology annotations
Aspect: cellular component
Evidence codes: IBA biological aspect of ancestor; IEA electronic annotation; ISS sequence or structural similarity

Punctate structures proximal to the endoplasmic reticulum which are the sites where the Atg machinery assembles upon autophagy induction.

Genes annotated directly (8):
- wdr45 (WD repeat domain 45): located in, ISS; IEA
- atg13 (ATG13 autophagy related 13 homolog (S. cerevisiae)): is active in, IBA | located in, ISS; IEA
- wipi2 (WD repeat domain, phosphoinositide interacting 2): located in, IEA
- atg101 (autophagy related 101): is active in, IBA | located in, ISS; IEA
- rb1cc1 (RB1-inducible coiled-coil 1): located in, IEA
- wdr45b (WD repeat domain 45B): located in, ISS; IEA
- atg7 (ATG7 autophagy related 7 homolog (S. cerevisiae)): located in, IEA
- bcas3 (BCAS3 microtubule associated cell migration factor): is active in, IBA | located in, IEA

Genes annotated directly: is active in, IBA (5):
atg3 atg9b becn1 snx30 snx7

Further genes annotated to more specific terms (8):
atg14, atg16l1, atg2a, atg2b, atg5, stbd1, ulk1b, ulk2

Identifier: GO:0000407
Synonyms: PAS
Parent terms: is a cellular anatomical structure; part of cytoplasm
Child terms with annotated genes: phagophore assembly site membrane (12)
